Structure: papillary duct
Species: Mus musculus
Database: Alliance of Genome Resources curated wild-type expression
Identifier: EMAPA:35655
Parent terms: part of collecting duct
Aspect: anatomical structure

Genes expressed here (12):
- Adgrg6 (adhesion G protein-coupled receptor G6): (TS28, RNA in situ) PMID:37566066
- Adh1 (alcohol dehydrogenase 1 (class I)): (TS28, RNA in situ) PMID:8892527
- Aldh1a3 (aldehyde dehydrogenase family 1, subfamily A3): (TS28, RNA in situ) PMID:11744377
- Aqp2 (aquaporin 2): (TS28, immunohistochemistry) PMID:37566066
- Atoh8 (atonal bHLH transcription factor 8): (TS27, RNA in situ) PMID:16937370
- Cdh1 (cadherin 1): (TS28, immunohistochemistry) PMID:37566066
- Pkd1 (polycystin 1, transient receptor potential channel interacting): (TS28, knock-in reporter) PMID:11593033
- Pkd2 (polycystin 2, transient receptor potential cation channel): (TS28, immunohistochemistry) PMID:10770959; (TS28, immunohistochemistry) PMID:10409293
- Pkhd1 (polycystic kidney and hepatic disease 1): (TS28, RNA in situ) PMID:14983006; (TS28, immunohistochemistry) PMID:14983006
- Slc1a4 (solute carrier family 1 (glutamate/neutral amino acid transporter), member 4): (TS28, immunohistochemistry) PMID:15631009
- Tmprss2 (transmembrane protease, serine 2): (TS28, RNA in situ) PMID:11169526
- Wnt4 (WNT family member 4): (TS28, RNA in situ) PMID:12475749
